Organism: Homo sapiens
Source: GenCC gene-disease validity submissions

Genes (1):
- FOXL2 (forkhead box L2): supportive (autosomal recessive, Orphanet) PMID:30029625 PMID:31823134

Disease: blepharophimosis-ptosis-epicanthus inversus syndrome type 1
Identifier: MONDO:0035524
